GO term: glycerol dehydrogenase (NADP+) activity
Species: Homo sapiens
Database: Gene Ontology annotations
Description: Catalysis of the reaction: glycerol + NADP+ = D-glyceraldehyde + NADPH.
Identifier: GO:0047956
Parent terms: is a oxidoreductase activity, acting on the CH-OH group of donors, NAD or NADP as acceptor
Aspect: molecular function
Evidence codes: EXP inferred from experiment; IEA electronic annotation

Genes annotated directly (2):
- AKR1A1 (aldo-keto reductase family 1 member A1): enables, EXP PMID:10510318; EXP PMID:30538128; IEA
- AKR1B1 (aldo-keto reductase family 1 member B): enables, EXP PMID:10510318; EXP PMID:12732097; EXP PMID:1936586; EXP PMID:21329680; 2 more
